Organism: Homo sapiens
Source: Probes & Drugs

Targets (51):
- MAOA (monoamine oxidase A): inhibitor; biochemical pActivity 7.16
- APAF1 (apoptotic peptidase activating factor 1): biochemical pActivity 4.81
- TXNRD1 (thioredoxin reductase 1): biochemical pActivity 4.52
- RORC (RAR related orphan receptor C): biochemical pActivity 4.9
- GUCY1B1 (guanylate cyclase 1 soluble subunit beta 1): inhibitor; drug target
- NPSR1 (neuropeptide S receptor 1): biochemical pActivity 5.6
- RAD52 (RAD52 DNA repair protein): biochemical pActivity 6.03
- ALDH1A1 (aldehyde dehydrogenase 1 family member A1): biochemical pActivity 5.2
- ATM (ATM serine/threonine kinase): biochemical pActivity 4.95
- TP53 (tumor protein p53): biochemical pActivity 5.5
- HSD17B10 (hydroxysteroid 17-beta dehydrogenase 10): biochemical pActivity 5.8
- NCOA1 (nuclear receptor coactivator 1): biochemical pActivity 6.02
- CASP6 (caspase 6): biochemical pActivity 5.8
- POLB (DNA polymerase beta): biochemical pActivity 4.6
- HIF1A (hypoxia inducible factor 1 subunit alpha): biochemical pActivity 4.4
- GUCY1A2 (guanylate cyclase 1 soluble subunit alpha 2): inhibitor; drug target
- FBXO3 (F-box protein 3): biochemical pActivity 4.7
- GROS: biochemical pActivity 5.48
- NCOA3 (nuclear receptor coactivator 3): biochemical pActivity 5.51
- TGR: biochemical pActivity 4.5
- NOS1 (nitric oxide synthase 1): inhibitor
- HPGD (15-hydroxyprostaglandin dehydrogenase): biochemical pActivity 4.8
- GUCY1A1 (guanylate cyclase 1 soluble subunit alpha 1): inhibitor; drug target
- RECQL (RecQ like helicase): biochemical pActivity 4.65
- MEN1 (menin 1): biochemical pActivity 4.6
- GR: biochemical pActivity 5.19
- BLM (BLM RecQ like helicase): biochemical pActivity 4.55
- ACHE (acetylcholinesterase (Yt blood group)): inhibitor; biochemical pActivity 6.96
- GSR (glutathione-disulfide reductase): biochemical pActivity 4.8
- FTL (ferritin light chain): biochemical pActivity 4.58
- NCOA2 (nuclear receptor coactivator 2): biochemical pActivity 6.13
- GROL: biochemical pActivity 5.48
- PKM (pyruvate kinase M1/2): biochemical pActivity 4.4
- GUCY1B2 (guanylate cyclase 1 soluble subunit beta 2 (pseudogene)): inhibitor; drug target
- DNAB: biochemical pActivity 4.34
- FFP: biochemical pActivity 4.7
- TDP1 (tyrosyl-DNA phosphodiesterase 1): biochemical pActivity 4.4
- APP (amyloid beta precursor protein): biochemical pActivity 6.28
- MAPK1 (mitogen-activated protein kinase 1): biochemical pActivity 5.15
- KMT2A (lysine methyltransferase 2A): biochemical pActivity 4.6
- MAPT (microtubule associated protein tau): biochemical pActivity 5.68
- RAD51 (RAD51 recombinase): biochemical pActivity 4.52
- THRB (thyroid hormone receptor beta): biochemical pActivity 4.38
- ALOX15 (arachidonate 15-lipoxygenase): biochemical pActivity 5.2
- HTT (huntingtin): biochemical pActivity 4.9
- KDM4E (lysine demethylase 4E): biochemical pActivity 4.4
- CYP3A4 (cytochrome P450 family 3 subfamily A member 4): biochemical pActivity 4.8
- PPARG (peroxisome proliferator activated receptor gamma): biochemical pActivity 6.13
- MAOB (monoamine oxidase B): biochemical pActivity 5.36
- IMPA1 (inositol monophosphatase 1): biochemical pActivity 4.55
- TST (thiosulfate sulfurtransferase): biochemical pActivity 5.21

Compound: Methylthioninium
